Set: mitochondrial metabolism variant WBPhenotype:0001282
Species: Caenorhabditis elegans
Database: WormEnrichr library RNAi Phenotypes WormBase 2018
Set type: genes associated with a phenotype

Genes (18):
coq-2 sek-1 coq-3 cox-5A coq-6 acy-3 cox-4 coq-8 coq-4 clk-1 coq-5 coq-1 tin-9.1 tag-307 pmk-1 mecr-1 tin-10 W09H1.4
